Set: potter facies
Species: Homo sapiens
Database: Harmonizome dataset HPO Gene-Disease Associations
Description: A facial appearance characteristic of a fetus or neonate due to oligohydramnios experienced in the womb, comprising ocular hypertelorism, low-set ears, receding chin, and flattening of the nose. (Human Phenotype Ontology, HP_0002009)
Link: http://compbio.charite.de/hpoweb/showterm?id=HP:0002009
Set type: phenotype
Association: gene-phenotype associations by mapping disease genes to disease phenotypes
Measurement: association by data aggregation

Genes (10):
- FGF20 (fibroblast growth factor 20)
- REN (renin)
- NPHP3 (nephrocystin 3)
- ITGA8 (integrin subunit alpha 8)
- ACE (angiotensin I converting enzyme)
- PAX2 (paired box 2)
- AGTR1 (angiotensin II receptor type 1)
- AGT (angiotensinogen)
- PKHD1 (PKHD1 ciliary IPT domain containing fibrocystin/polyductin)
- RET (ret proto-oncogene)
